Gene list: ISGF-3
Species: Homo sapiens
Database: Harmonizome dataset MotifMap Predicted Transcription Factor Targets
Set type: transcription factor
Association: target gene-transcription factor associations predicted using known transcription factor binding site motifs
Measurement: association by computational motif search

Genes (8):
- EREG (epiregulin)
- IFNL1 (interferon lambda 1)
- IFNL2 (interferon lambda 2)
- ISG15 (ISG15 ubiquitin like modifier)
- PDLIM2 (PDZ and LIM domain 2)
- RGS4 (regulator of G protein signaling 4)
- SETD1B (SET domain containing 1B, histone lysine methyltransferase)
- SUCLG2 (succinate-CoA ligase GDP-forming subunit beta)
